Transcription factor: Klf1 (Kruppel-like transcription factor 1 (erythroid))
Species: Mus musculus
Database: DoRothEA
Confidence scale: A (highest, curated) to E (lowest, predicted from motifs or co-expression)

Confidence C, positive mode of regulation (49):
- Actb (actin, beta)
- Adap1 (ArfGAP with dual PH domains 1)
- Agrn (agrin)
- Ahnak (AHNAK nucleoprotein)
- Ank1 (ankyrin 1, erythroid)
- Arhgap45 (Rho GTPase activating protein 45)
- Chid1 (chitinase domain containing 1)
- Cnppd1 (cyclin Pas1/PHO80 domain containing 1)
- Ctsb (cathepsin B)
- Egfl7 (EGF-like domain 7)
- Evl (Ena-vasodilator stimulated phosphoprotein)
- Fbrsl1 (fibrosin-like 1)
- Gpr137 (G protein-coupled receptor 137)
- Jade2 (jade family PHD finger 2)
- Kcnn4 (potassium intermediate/small conductance calcium-activated channel, subfamily N, member 4)
- Kctd2 (potassium channel tetramerisation domain containing 2)
- Klhl21 (kelch-like 21)
- Ltbp4 (latent transforming growth factor beta binding protein 4)
- Lyl1 (lymphoblastomic leukemia 1)
- Mast1 (microtubule associated serine/threonine kinase 1)
- Micall2 (MICAL-like 2)
- Nadk (NAD kinase)
- Nol4l (nucleolar protein 4-like)
- Nqo2 (N-ribosyldihydronicotinamide quinone reductase 2)
- Osbp2 (oxysterol binding protein 2)
- Pim1 (Pim1, proto-oncogene, serine/threonine kinase)
- Pkm (pyruvate kinase, muscle)
- Plec (plectin)
- Ptpa (protein phosphatase 2 protein activator)
- Rab3il1 (RAB3A interacting protein (rabin3)-like 1)
- Ralgds (ral guanine nucleotide dissociation stimulator)
- Rere (arginine glutamic acid dipeptide (RE) repeats)
- Rnf38 (ring finger protein 38)
- Septin9 (septin 9)
- Sgms1 (sphingomyelin synthase 1)
- Sh3bp2 (SH3-domain binding protein 2)
- Slc4a1 (solute carrier family 4 (anion exchanger), member 1)
- Slc6a6 (solute carrier family 6 (neurotransmitter transporter, taurine), member 6)
- Snap47 (synaptosomal-associated protein, 47)
- Sorbs1 (sorbin and SH3 domain containing 1)
- Sptb (spectrin beta, erythrocytic)
- Ston2 (stonin 2)
- Tbc1d14 (TBC1 domain family, member 14)
- Tcea2 (transcription elongation factor A (SII), 2)
- Uxs1 (UDP-glucuronate decarboxylase 1)
- Xxylt1 (xyloside xylosyltransferase 1)
- Ywhaz (tyrosine 3-monooxygenase/tryptophan 5-monooxygenase activation protein, zeta polypeptide)
- Zfp276 (zinc finger protein (C2H2 type) 276)
- Zfp36 (zinc finger protein 36)
